# RIGOSERTIB

Organism: Homo sapiens
Source: DGIdb

Targets (8):
- PIK3CD (phosphatidylinositol-4,5-bisphosphate 3-kinase catalytic subunit delta): TdgClinicalTrial
- HRAS (HRas proto-oncogene, GTPase): JAX-CKB
- PIK3CA (phosphatidylinositol-4,5-bisphosphate 3-kinase catalytic subunit alpha): inhibitor; TALC, TdgClinicalTrial
- KRAS (KRas proto-oncogene, GTPase): CIViC
- PIK3CG (phosphatidylinositol-4,5-bisphosphate 3-kinase catalytic subunit gamma): TTD
- NRAS (NRAS proto-oncogene, GTPase): JAX-CKB
- PIK3CB (phosphatidylinositol-4,5-bisphosphate 3-kinase catalytic subunit beta): TdgClinicalTrial
- PLK1 (polo like kinase 1): TTD, TdgClinicalTrial
